phosphoserine residue binding
Gallus gallus, Gene Ontology annotations

Binding to a phosphorylated serine residue within a protein.

Identifier: GO:0050815
Parent terms: is a protein phosphorylated amino acid binding
Child terms with annotated genes: RNA polymerase II C-terminal domain phosphoserine binding (5)
Aspect: molecular function
Evidence codes: IBA biological aspect of ancestor; IEA electronic annotation; ISS sequence or structural similarity

Genes annotated directly (5):
- NEDD4 (NEDD4 E3 ubiquitin protein ligase): enables, IEA
- SFN (stratifin): enables, IEA
- YWHAB (tyrosine 3-monooxygenase/tryptophan 5-monooxygenase activation protein beta): enables, IEA
- YWHAE (tyrosine 3-monooxygenase/tryptophan 5-monooxygenase activation protein epsilon): enables, IBA; IEA
- YWHAZ (tyrosine 3-monooxygenase/tryptophan 5-monooxygenase activation protein zeta): enables, ISS; IEA

Further genes annotated to more specific terms (5):
LEO1, PCIF1, RTF1, SCAF4, SCAF8
